interrenal gland
Danio rerio, Alliance of Genome Resources curated wild-type expression

An bilobed multi-tissue structure lateral to the notochord composed of an epithelium consisting of steroid producing cells interposed with chromaffin cells.  The interrenal gland is embedded within the head kidney.  The interrenal gland is the zebrafish functional equivalent of the mammalian adrenal cortex.

Identifier: ZFA:0001345
Parent terms: is a anatomical entity; is a multi-tissue structure; part of head kidney
Child terms with annotated genes: interrenal vessel (1)
Aspect: zebrafish anatomy

Genes expressed here (12):
- abcd1 (ATP binding cassette subfamily D member 1): (Larval:Protruding-mouth, RNA in situ) PMID:28911205; (Larval:Day 4, RNA in situ) PMID:28911205
- cyp11a1.1 (cytochrome P450 family 11 subfamily A member 1, tandem duplicate 1): (Larval:Protruding-mouth, RNA in situ) PMID:18586978; (Larval:Protruding-mouth, RNA in situ) PMID:17082325; 3 more
- cyp11a1.2 (cytochrome P450 family 11 subfamily A member 1, tandem duplicate 2): (Larval:Day 5, RNA in situ) PMID:29486070
- cyp11c1 (cytochrome P450, family 11, subfamily C, polypeptide 1): (Larval:Day 5, RNA in situ) PMID:32222764; (Larval:Day 5, RNA in situ) PMID:29486070
- cyp17a2 (cytochrome P450, family 17, subfamily A, polypeptide 2): (Larval:Day 5, RNA in situ) PMID:29486070; (Larval:Day 5, RNA in situ) PMID:30266295
- cyp21a2 (cytochrome P450 family 21 subfamily A member 2): (Larval:Day 5, RNA in situ) PMID:35733778; (Larval:Day 5, RNA in situ) PMID:28938470; 1 more
- dbh (dopamine beta-hydroxylase (dopamine beta-monooxygenase)): (Larval:Days 7-13, RNA in situ) PMID:17082325; (Larval:Protruding-mouth, RNA in situ) PMID:17082325; 3 more
- fdx1b (ferredoxin 1b): (Larval:Day 5, RNA in situ) PMID:26650568; (Larval:Day 5, RNA in situ) PMID:29486070
- hsd3b1 (hydroxy-delta-5-steroid dehydrogenase, 3 beta- and steroid delta-isomerase 1): (Larval:Protruding-mouth, RNA in situ) PMID:31237951; (Larval:Day 5, RNA in situ) PMID:35733778; 1 more
- mc2r (melanocortin 2 receptor): (Larval:Day 5, RNA in situ) PMID:17082325
- nr5a1a (nuclear receptor subfamily 5, group A, member 1a): (Larval:Days 7-13, RNA in situ) PMID:17082325; (Larval:Day 4, RNA in situ) PMID:17082325; 3 more
- star (steroidogenic acute regulatory protein): (Larval:Day 5, RNA in situ) PMID:17082325; (Larval:Days 7-13, RNA in situ) PMID:17082325; 2 more
